SOX8 (SRY-box transcription factor 8)
Homo sapiens, ChEA3 tissue library, innate immunity

Content: genes co-expressed with the factor in samples of this tissue

Co-expressed genes (300):
OLFM2, DNALI1, ADD2, SERTAD4, TUBB3, PON2, PHF21B, SCRN1, SOBP, TMEFF2, CDH2, MMP16, DDAH1, MID1, POU3F2, NCKAP5, SOX9, SGCB, EFNB2, CLSTN1, DTNA, WNT7A, CRIP2, BCL9, ABAT,
FLRT3, SCHIP1, MEX3A, FSTL5, CADM4, TAGLN3, MBOAT2, NKAIN1, CNTN2, RND2, POU3F4, CACHD1, TMEM132C, KIF1A, FIBIN, VANGL2, TUSC3, PAX3, CLIP3, KIAA1549L, DZIP1, EPB41L4B, MCF2L, SLC35F1, ATP1B2,
NOVA2, TMEM200C, SLAIN1, MAP6, PCDH17, ZNF423, PCDH10, DPYSL4, MAGI1, HEY1, NHLH2, SOX11, ZNF711, ZIC3, POU3F3, ZIC1, CECR2, AUTS2, MN1, SORBS1, NETO2, TMSB15A, DACH1, FAM171A1, GRIA4,
UNC5D, SEMA6A, NCAM2, NYAP1, B4GALNT4, ADCY1, TDRP, MTCL1, FNBP1L, PCDHA11, FMN2, KCNQ2, CRISPLD1, ROBO1, ABCA3, TOX3, ID4, ANKRD50, ADGRB3, SCN3A, RAB11FIP3, SYT11, FZD3, CELSR2, DPP10,
RCOR2, ZNF536, LRRC4C, SNCAIP, TFAP2B, ALKBH5, NFIA, C14orf132, GRIA3, PTPRD, B3GALNT1, SGCE, SDK1, SEPTIN3, PDZRN3, MAP2, SV2A, JAM3, CRMP1, PCDHB10, SHROOM2, CELSR3, PLPPR4, ST8SIA2, APLP1,
LRP4, SLC10A4, WNT3, ABI2, PNMA8A, ARHGEF25, NMNAT2, IGDCC4, HMGN1, IGSF3, LRCH2, BOK, PCDHB2, GPM6B, NAP1L3, SNAP91, CXADR, DMPK, MEX3D, RBFOX2, ASXL3, RP3-403A15.5, SYT1, MAPK10, CPLX2,
PFN2, ELMOD1, DPYSL5, JPH4, NGRN, CFDP1, CACNG4, GPRASP2, DCLK2, CDK5R1, KIF5A, JAM2, PCDH7, MLLT11, RAB6B, MOXD1, CNN3, STMN3, LRATD2, CRB2, TENM3, MYEF2, FIGN, PTN, ZNF532,
GRIA1, MIR9-1HG, DLG5, ELAVL2, SOX1, DIRAS1, WNK3, IRX2, RCN2, ADCY5, CASD1, BRSK2, ARHGAP39, NCAN, FABP7, AFDN, NLGN4X, NOVA1, LRRN3, FGF11, CSRNP3, PCDHGB6, PEG3, PAK3, ZIC2,
CTNND2, AFAP1, PCDHA6, DBN1, NRG3, GRIK5, THSD7A, ADCYAP1, TENM1, NPAS3, NOL4, MAGEF1, PGAP1, KLHDC8A, EFNB3, FAM171B, UNC13A, DCX, RFX4, CLVS2, ST8SIA1, ADGRG1, NCBP2, YWHAE, ROBO2,
LMX1B, KIF21A, TTYH1, APC2, CAMK4, GNG4, PARD3, LRRTM2, YES1, TMEM108, ADGRL3, RP11-114H7.1, PCDH8, MAGED4B, IRS1, CNTN1, NUDT11, TCAF1, ZEB1, CORO2B, GLI3, CADM3, ZIC4, BEX1, PLP1,
NEO1, GPC2, FEZ1, ATCAY, TMEM47, NFIB, KIAA0408, TCEAL5, TJP1, PTPRZ1, TUBB2B, NDRG4, RUNX1T1, PDE9A, CASK, DACT1, ANK2, ARHGAP21, PCDH15, GOLGA2P10, MAP9, SYT13, DCC, BSN, MYO16,
RABGAP1, UBE2QL1, RBFOX1, LRIG1, FRRS1L, PCDHB5, DLG3, TENM2, LRRN1, CPE, KIF3A, GPM6A, CERS1, KAZN, PTPRF, SULT4A1, TSPAN6, NAP1L2, ADGRL2, DNER, PALM, PTPN21, SMARCA1, MEGF10, FAT3
